glycine:2-oxoglutarate transaminase activity
Xenopus laevis, Gene Ontology annotations

Catalysis of the reaction: glycine + 2-oxoglutarate = glyoxylate + L-glutamate.

Identifier: GO:0047958
Synonyms: glutamate-glyoxylate transaminase activity; glycine:2-oxoglutarate aminotransferase activity; L-glutamate:glyoxylate aminotransferase activity
Parent terms: is a amino acid transaminase activity
Aspect: molecular function
Evidence codes: IEA electronic annotation

Genes annotated directly (2):
- aadat.L (aminoadipate aminotransferase L homeolog): enables, IEA
- aadat.S (aminoadipate aminotransferase S homeolog): enables, IEA
